Organism: Homo sapiens
Source: Enrichr library Virus-Host PPI P-HIPSTer 2020
Set type: human proteins that interact, or are predicted to interact, with a virus or viral protein
Resource: http://phipster.org/

Genes (9):
YWHAH SFN YWHAQ YWHAE YWHAZ PTK2 YWHAG PTK2B YWHAB

Gene list: Cercopithecine betaherpesvirus 5 envelope glycoprotein B (gene: UL55)
